Organism: Homo sapiens
Source: Gene Ontology annotations
Aspect: cellular component
Evidence codes: IEA electronic annotation

Genes annotated directly (2):
- POLR3B: part of, IEA
- POLR3H: part of, IEA

Further genes annotated to more specific terms (111):
ATXN7, ATXN7L3, CCNH, CDC73, CDK7, CRCP, CTR9, ENY2, ERCC2, ERCC3, GTF2A1, GTF2A1L, GTF2A2, GTF2B, GTF2E1, GTF2E2, GTF2F1, GTF2F2, GTF2H1, GTF2H2, GTF2H2C, GTF2H3, GTF2H4, GTF2H5, KAT2A,
LEO1, LINC02218, MCM3, MMS19, MNAT1, MYZAP, PAF1, PEX2, POLA1, POLA2, POLR1A, POLR1B, POLR1C, POLR1D, POLR1E, POLR1F, POLR1G, POLR1H, POLR2A, POLR2B, POLR2C, POLR2D, POLR2E, POLR2F, POLR2G,
POLR2H, POLR2I, POLR2J, POLR2J2, POLR2J3, POLR2K, POLR2L, POLR2M, POLR3A, POLR3C, POLR3D, POLR3E, POLR3F, POLR3G, POLR3GL, POLR3K, POLRMT, PRIM1, PRIM2, RTF1, SKIC8, SUPT3H, TADA3, TAF1, TAF10,
TAF11, TAF11L10, TAF11L11, TAF11L12, TAF11L13, TAF11L14, TAF11L2, TAF11L3, TAF11L4, TAF11L5, TAF11L6, TAF11L7, TAF11L8, TAF11L9, TAF12, TAF13, TAF1L, TAF2, TAF3, TAF4, TAF4B, TAF5, TAF5L, TAF6, TAF6L,
TAF7, TAF7L, TAF8, TAF9, TAF9B, TBP, TBPL1, TCEA1, TRRAP, TUFT1, USP22

GO term: DNA-directed RNA polymerase complex
A protein complex that possesses DNA-directed RNA polymerase activity.
Identifier: GO:0000428
Parent terms: is a RNA polymerase complex
Child terms with annotated genes: RNA polymerase III complex (18); RNA polymerase I complex (13); mitochondrial DNA-directed RNA polymerase complex (1); nuclear DNA-directed RNA polymerase complex (93)
